[3-methyl-2-oxobutanoate dehydrogenase (lipoamide)]-phosphatase activity
Mus musculus, Gene Ontology annotations

Catalysis of the reaction: H2O + O-phospho-L-seryl-[3-methyl-2-oxobutanoate dehydrogenase] = L-seryl-[3-methyl-2-oxobutanoate dehydrogenase] + phosphate.

Identifier: GO:0047385
Synonyms: branched-chain 2-keto acid dehydrogenase phosphatase activity; branched-chain alpha-keto acid dehydrogenase phosphatase; branched-chain oxo-acid dehydrogenase phosphatase activity
Parent terms: is a phosphoprotein phosphatase activity
Aspect: molecular function
Evidence codes: IEA electronic annotation; ISO sequence orthology; ISS sequence or structural similarity

Genes annotated directly (1):
- Ppm1k (protein phosphatase 1K (PP2C domain containing)): enables, IEA; ISS; ISO
